SPATA32 (Homo sapiens): relations recorded in curated interaction databases

SPATA32 interacts with BCAR1 (BioGRID) [PMID 33001583]; CHMP4B (BioGRID) [PMID 31586073]; NTAQ1 (IntAct/BioGRID) [PMID 32296183]; PIK3R3 (IntAct/BioGRID) [PMID 32296183].